GO term: Ino80 complex
Species: Xenopus tropicalis
Database: Gene Ontology annotations
Description: A multisubunit protein complex that contains the Ino80p ATPase; exhibits chromatin remodeling activity.
Identifier: GO:0031011
Synonyms: INO80 chromatin remodeling complex
Parent terms: is a INO80-type complex; part of nuclear chromosome
Aspect: cellular component
Evidence codes: IBA biological aspect of ancestor; IEA electronic annotation

Genes annotated directly (3):
- LOC116412090 (nuclear factor related to kappa-B-binding protein-like): part of, IEA
- mcrs1 (microspherule protein 1): part of, IEA
- nfrkb (nuclear factor related to kappaB binding protein): part of, IEA

Genes annotated directly: part of, IEA; IBA (4):
- ino80 (INO80 complex ATPase subunit)
- ino80b (INO80 complex subunit B)
- ino80c (INO80 complex subunit C)
- ino80e (INO80 complex subunit E)

Genes annotated directly: part of, IBA (5):
- tfpt (TCF3 (E2A) fusion partner (in childhood Leukemia))
- ruvbl2 (RuvB like AAA ATPase 2)
- actr5 (ARP5 actin related protein 5 homolog)
- ruvbl1 (RuvB like AAA ATPase 1)
- actr8 (ARP8 actin related protein 8 homolog)
